# mismatch repair complex

Organism: Candida dubliniensis CD36
Source: Gene Ontology annotations
Aspect: cellular component
Evidence codes: IEA electronic annotation

Any complex formed of proteins that act in mismatch repair.

Genes annotated directly (3):
- MLH1 (mismatch repair ATPase): part of, IEA
- MLH3 (mismatch repair protein): part of, IEA
- PMS1 (ATP-binding mismatch repair protein): part of, IEA

Identifier: GO:0032300
Parent terms: is a protein-containing complex; part of intracellular anatomical structure
